# snRNP binding

Organism: Bos taurus
Source: Gene Ontology annotations
Aspect: molecular function
Evidence codes: IBA biological aspect of ancestor; IEA electronic annotation

Binding to a small nuclear ribonucleoprotein particle.

Genes annotated directly (3):
- PRPF31 (pre-mRNA processing factor 31): enables, IEA
- SNRPB (small nuclear ribonucleoprotein polypeptides B and B1): enables, IBA
- SNRPN (small nuclear ribonucleoprotein polypeptide N): enables, IBA

Further genes annotated to more specific terms (1):
STRAP

Identifier: GO:0070990
Parent terms: is a ribonucleoprotein complex binding
Child terms with annotated genes: U2 snRNP binding (1)
